Organism: Caenorhabditis elegans
Source: WormEnrichr library GO Biological Process GeneRIF
Set type: genes linked to the term through PubMed papers that mention both

Genes (9):
- elo-6 (Long chain fatty acid elongase 6)
- lpr-1 (Lipocalin domain-containing protein;Lipocln_cytosolic_FA-bd_dom domain-containing protein)
- pept-1 (Peptide transporter family 1)
- elo-2 (Long chain fatty acid elongase 2)
- daf-16 (Forkhead box protein O)
- tcer-1 (Transcription elongation regulator 1;WW domain-containing protein)
- sbp-1 (Processed sterol regulatory element binding protein sbp-1)
- nhr-49 (NR LBD domain-containing protein;Nuclear hormone receptor family member nhr-49)
- elo-5 (Long chain fatty acid elongase 5)

Gene list: fatty acid elongation (GO:0030497)
